Set: NCIH1339
Species: Homo sapiens
Database: Harmonizome dataset CCLE Cell Line Gene CNV Profiles
Description: cell line derived from lung (Cancer Cell Line Encyclopedia)
Set type: cell line
Association: gene-cell line associations by copy number variation of gene across cell lines
Measurement: copy number variation by microarray

High copy number (681):
IL1RAPL2, MINDY2, HSP90AB4P, SLTM, DAZ1, C2CD4A, ZNF280D, FAM81A, GCNT3, GTF2A2, AQP9, BNIP2, MIR2116, ALDH1A2, LDHAL6B, RNF111, ADAM10, C2CD4B, MNS1, TEX9, RFX7, FOXB1, CCNB2, MYO1E, VPS13C,
LOC145783, LIPC, RPS4Y2, EIF1AY, TTTY10, NEDD4, RSL24D1, MIR628, PIERCE2, DNAAF4, RBMY2EP, PIGB, CCPG1, DNAAF4-CCPG1, TTTY13, TTTY5, RBMY2FP, KDM5D, POLR2M, BCORP1, TXLNGY, TTTY14, MYZAP, GCOM1, LINC00926,
TCF12, RAB27A, TTTY16, TTTY12, DAZ2, PYGO1, PRTG, EOLA2, NLGN4Y-AS1, NLGN4Y, TMSB4Y, CGNL1, MAGEA8, ICE2, ANXA2, AGFG1, SLC19A4P, AP4E1, DCAF13P3, CCL20, MIR1266, BCL2L10, GNB5, SPHKAP, GLDN,
HDC, SLC27A2, SLC19A3, ONECUT1, LEO1, TMOD2, LYSMD2, MYO5C, TMOD3, MAPK6, FAM66C, SCG3, DMXL2, MIR4713, TIPE3, CYP19A1, GABPB1-IT1, MIR4712, GABPB1-AS1, GABPB1, USP8, ARPP19, ATOSA, ATP8B4, SAMD15,
DSEL, SLC44A1, UNC13C, WDR72, MYO5A, SPPL2A, TRPM7, USP50, FRG1, HSP90AA4P, DAW1, KLRC2, FRAS1, MAN1A2, LOC643542, SOWAHB, STBD1, MIR4450, MRPL1, CCNI, SEPTIN11, TENT5C, CXCL13, FRG2, WDR3,
MIR4470, CCNG2, CNOT6L, LOC645166, SULT1E1, CSN1S1, CSN2, STATH, HTN3, HTN1, CSN1S2AP, PPIAL4E, CCDC158, GDAP2, ASPH, NUP54, ART3, SPAG17, SCARB2, FAM47E-STBD1, FAM47E, THAP6, RCHY1, GNRHR, UBA6-DT,
STAP1, CENPC, RUFY3, TMPRSS11D, SMR3B, DDAH1, SULT1B1, DPYD-AS1, UGT2A1, UGT2A2, UGT2B4, CSN1S2BP, PRR27, FDCSP, ODAM, SLC25A51P1, CSN3, CXCL2, OPRPN, SHROOM3, SEC22B, LOC441025, CABS1, USO1, CXCL11,
CXCL10, AMTN, G3BP2, MUC7, PARM1, CDKL2, GRSF1, DCK, ODAPH, CXCL9, UBA6, UTP3, ENAM, JCHAIN, TMPRSS11A, TMPRSS11GP, TMPRSS11B, FTLP10, TMPRSS11BNL, UGT2A3, EPGN, KDELR1, SYNGR4, SMR3A, AMBN,
CYTH2, LMTK3, NTN5, CA11, DBP, RPL18, SPHK2, SACK1E, SPACA4, BCAT2, FUT2BP, SDAD1, NAAA, LGSN, BTC, GC, MOB1B, COX18, EPHA5-AS1, CXCL3, PPBPP2, C19orf73, LIN7B, LINC02249, MIR548A2,
GPRIN3, CGB1, SNAR-G2, SNAR-G1, NTF4, CGB2, CGB8, CGB7, CGB5, TIGD2, PF4V1, CXCL1, EMP3, CABP5, PLA2G4C, ODAD1, TMEM143, ZNF114, CARD8-AS1, LIG1, NUCB1, PPEF2, SNAR-C4, SNAR-C3, KCNJ14,
SNAR-A1, SNAR-C5, SNAR-A12, SNAR-A2, SNAR-C1, SNAR-C2, SNAR-A13, GRWD1, GRIN2D, FTL, BAX, PPBP, CXCL5, PF4, DHDH, TPRX1, CRX, SULT2A1, AREG, HSD17B14, RASIP1, MAMSTR, IZUMO1, FUT1, FGF21,
EPHA5, FUT2, HRC, TRPM4, PPFIA3, ANKRD17, LHB, CGB3, RUVBL2, GYS1, SNRNP70, KCNA7, CXCL8, FAM13A, CXCL6, ELSPBP1, CARD8, EREG, LOC728040, AFM, UGT2B7, BSPH1, EHD2, SELENOW, GABRA4,
COX7B2, PLEKHA4, PPP1R15A, RORA, NPFFR2, MIR4324, MIR3191, MIR3190, COMMD8, AFP, ALB, BRK1, NBPF14, NBPF15, MEIS3, DHX34, RAD18, BICRA, C5AR1, C5AR2, BBC3, INAFM1, CCDC9, TULP2, CHRFAM7A,
SSUH2, CAV3, OXTR, CD37, DKKL1, TEAD2, LHFPL4, TECRL, RASSF6, PTP4A1, TATDN2, SIGLEC16, PHF3, NAPSA, KCNC3, KLK5, KLK6, KLK7, KLK4, FANCD2OS, CIDECP1, LOC401052, FANCD2, SYT14P1, LOC550113,
MTHFD2L, SNAR-D, SNAR-B2, SNAR-B1, EMC3, ZNF473, GPR32, MYBPC2, ASPDH, LRRC4B, JOSD2, NR1H2, SPIB, POLD1, SYT3, GARIN5A, EMC10, SNAR-F, C19orf81, SNORD88C, TMEM277P, SNORD88A, C19orf48P, SNORD88B, ACP4,
KLK1, SIGLEC11, ARHGAP35, TMEM160, UGT2B11, ATP10D, SLC6A16, MYH14, IZUMO2, IRAK2, SRGAP3, KLK10, KLK12, KLK9, KLK8, KLK11, CTU1, NAPSB, KLK3, KLKP1, KLK2, KPTN, ZNF541, THUMPD3-AS1, THUMPD3,
SETD5, PRRT3, PRRT3-AS1, CRELD1, VHL, BRPF1, CAMK1, OGG1, ARPC4, TADA3, DPYD, SIGLEC17P, SIGLEC7, SIGLECL1, CD33, CLEC11A, SHANK1, SNCA-AS1, KHDRBS2, SNCA, ZC3H4, SAE1, FLT3LG, GFY, SLC17A7,
PIH1D1, PTH2, ALDH16A1, KASH5, NPAS1, ADAMTS3, MTMR14, FCGR1CP, KLK14, KLK13, CNGA1, NIPAL1, TXK, SLC8A2, NAPA-AS1, NAPA, CIDEC, JAGN1, IL17RE, IL17RC, CPNE9, MIR4749, PNKP, RPUSD3, ARPC4-TTLL3,
TTLL3, ZNF473CR, SIGLEC9, IGLON5, AP2S1, SIGLEC8, RPL13A, RPS11, SNORD33, SNORD32A, MIR150, SNORD34, SNORD35B, SNORD35A, RRAS, PRRG2, PRR12, SNAR-E, GABRB1, VRK3, CORIN, NFXL1, GABRG1, CALM3, PNMA8B,
PPP5D1P, PTOV1-AS1, MED25, FUZ, PTOV1, SLC10A4, CLDND2, LIM2, VSIG10L, NKG7, C19orf84, ETFB, NBPF9, MIR5087, LOC100129083, SIGLEC10, NBPF10, ZAR1, MIR5088, ADM5, SCAF1, FGD4, IRF3, CEACAM18, YARS2,
STRN4, FKRP, NOSIP, SLC1A5, DACT3-AS1, GNG8, DACT3, PTGIR, TRG-AS1, MIR99B, MIR125A, MIRLET7E, SPACA6, GIPR, MIR642A, MIR642B, SNRPD2, QPCTL, H3-5, KLK15, PNMA8A, CCDC8, MIR330, EML2-AS1, EML2,
LINC02167, GJA8, AP2A1, GJA5, GABRA2, MIR4751, ATF5, CPT1C, TMPRSS11F, ADGRL3, PRMT1, SNORD23, NOP53, GBA1, SLAIN2, DNM1L, PRKD2, MIR320E, BCL2L12, SIGLEC6, SIGLEC12, PKP2, GPHRB, FCGRT, LINC01530,
TBC1D17, AKT1S1, MIR4750, PPM1N, VASP, DMWD, FBXO46, LOC388553, OPA3, SIX5, DMPK, FOSB, GPR4, RTN2, RESF1, HJV, MIR643, ZNF766, ZNF480, TSKS, GUF1, GNPDA2, PDZK1, NUP62, GNRHR2,
NUDT17, RBM8A, POLR3C, TXNIP, GBA1LP, YIPF7, AMN1, ETFBKMT, ZNF175, PDIA3P1, CHD1L, ACP6, BCL9, HAS1, FPR1, RCN3, BICD1, NANOS2, NOVA2, MIR769, PGLYRP1, CCDC61, SYMPK, ZNF610, ERCC1,
POLR1G, RSPH6A, MARK4, CKM, KLC3, ERCC2, MMRN1, ZNF221, CD160, GPHRA, PEX11B, PIAS3, ANKRD35, UBE2MP1, FAM86FP, POLR3GL, ANKRD34A, LIX1L, OCIAD1, FAM90A1, ZNF226, BLOC1S3, EXOC3L2, PPP2R1A, ZNF836,
SIGLEC5, ZNF233, LINC00624, DENND5B-AS1, ZNF880, ZNF528, PRKAB2, FMO5, ZNF611, ZNF600, ZNF83, FPR2, IRF2BP1, MYPOP, FOXA3, DKFZP434J0226, IGFL3, IGFL2, IGFL4, ZNF222, ZNF223, ZNF284, ZNF234, ZNF180, CEACAM20,
PPP1R13L, ZNF229, PPP5C, HIF3A, CXCL17, CNFN, IGFL1, LIPE, CIC, PAFAH1B3, TMEM145, MEGF8, PRR19, IL4I1, ZNF155, ZNF137P, ZNF701, OCIAD2, ITGA10, ZNF45, LOC100505715, ZNF404, ZNF227, TRAPPC6A, PPP1R37,
ZNF296, GEMIN7, CLASRP, NKPD1, ZNF235, ZNF112

Low copy number (893):
ZNF25, ANKRD30A, ZNF33A, UBE3A, SLC38A12, SLC7A5P1, FZD8, GJD4, MIR4683, LOC100129055, HSD17B7P2, ZNF33BP1, LIMS1, TMEM204, CREM, ZNF248, IFT140, CUL2, SEPTIN7P9, SGIP1, MTRNR2L7, ZNF37A, KLHL1, PTPRZ1, LINC00838,
CDC50A, TMEM131, SEMA3C, MIR548Q, CUX2, CCNY, AOPEP, GBA3, ZRANB3, NRP1, LINC00999, ACTR3BP5, LOC374443, IQSEC2, LRIG3, NFYA, RARB, ATP13A4, MIR155HG, ARID5B, OR4M2, SLIT1, RPRD1A, PARD3, OR6Y1,
FAM74A1, EFCAB13, ADCY10P1, ABHD2, FANCI, POLG, RLBP1, LAPTM4B, MIR1278, KIAA1958, ADAMTS9-AS2, HLA-DPB2, ANKFY1, MIR1179, MIR3529, MIR7-2, AEN, FBXL7, TYW1, LOC727924, AGBL1-AS1, DET1, MRPS11, MRPL46, NTRK3-AS1,
LINC00052, ISG20, INSIG2, SULT1A4, SLX1A-SULT1A3, LOC613038, LOC606724, LOC388242, SLX1B-SULT1A4, SULT1A3, BOLA2, SLX1A, SLX1B, BOLA2B, EN1, MSTO2P, DAP3, C1QL2, MFGE8, STAT1, TANC1, CNTNAP3B, PALM2AKAP2, SMG1P2, MARCHF8,
HAPLN3, OR52E8, CSGALNACT1, BET1, GNG11, FRMD3, RHOA, TFPI2, MIR4652, MIR489, MIR653, HEPACAM2, NDUFB2, ADCK2, NDUFB2-AS1, FZD1, MKRN1, CASD1, PEG10, SGCE, COL1A2, CYP51A1, KDM7A-DT, KDM7A, KGD4,
CDK7, CCDC125, CENPH, TAF9, CCNB1, SLC30A5, MARCO, ADAMTS20, PRSS37, STS, GNGT1, MRPS33, GATAD1, MGC16142, RBM48, PEX1, SAMD9, SAMD9L, VPS50, FAM133B, DENND2A, MTERF1, LINC00102, CD99, CD99P1,
LRRD1, SLC37A3, ZCCHC9, DPY19L2P4, OR9A4, CLEC5A, CLEC2L, MARVELD2, KLRG2, RAD17, FMC1, MIR4468, ZC3HAV1L, TMEM213, IFT56, LOC100129148, LUC7L2, FMC1-LUC7L2, ZC3HAV1, TRIM24, AKR1D1, SSBP1, DENND11, WEE2-AS1, WEE2,
OR2F1, KRIT1, OR2F2, OR6B1, ACAN, TAS2R3, TAS2R4, TAS2R5, RPS23, ANKRA2, BTF3, UTP15, FOXD1, TMEM174, ASNS, MGC72080, CALCR, FAM151B, DHFR, MTRNR2L2, NTRK3, PDK4, PON2, ASB4, CLDN12,
AKAP9, MIR490, ZBED1, DHRSX, ASMT, AKAP17A, ASMTL, P2RY8, IL3RA, MIR3690, SLC25A6, ASMTL-AS1, CSF2RA, CRLF2, SNORA47, CRHBP, AGGF1, ZBED3, S100Z, NCRUPAR, F2R, STEAP1, ANKIB1, OR2A5, SVOPL,
TAS2R38, KIAA1549, ENC1, GCNT4, HEXB, STEAP3, AGK, OTP, TMEM117, SRI, STEAP4, TEX47, LUZP6, MTPN, ZYX, FAM131B, CASP2, TMEM139, GSTK1, CLCN1, TAS2R40, TRPV5, SOFU1, KEL, EPHB6,
OR6W1P, OR6V1, OR9A2, MOXD2P, SCARNA18, MIR3977, F2RL2, ATP6AP1L, TMEM171, MIR4804, MIR4767, BHMT2, DMGDH, BHMT, MIR5003, ZSCAN25, TMEM225B, ZNF655, ZNF394, ZBED8L, ZKSCAN5, MIR4803, ANKRD34B, CMYA5, TENT2,
CDK6, JMY, PODXL, LOC644936, PMCHL2, SPZ1, OR2A14, OR2A2, OR2A12, OR2A25, SEM1, MIR591, DLX5, DLX6, DLX6-AS1, SDHAF3, CARTPT, PON3, RAB19, PON1, UBN2, ATP6V0A4, PLCXD1, GTPBP6, LINC00685,
PPP2R3B, MIR3609, TMEM130, STEAP2, LOC100130880, CREB3L2, AKR1B1, NSA2, GFM2, WDR41, TAS2R60, TAS2R41, SLC25A40, DBF4, TP53TG1, ABCB4, TMEM243, GRM3, EPHA1, FAM180A, TRPV6, ARPC1B, BUD31, PDAP1, PTCD1,
MAP1B, PRSS58, TMEM167A, LOC93432, MYH16, TAC1, GNAT3, TNPO1, ACOT12, NPTX2, ATP5MF, CYP3A7, CYP3A5, KPNA7, CYP3A7-CYP3A51P, SMURF1, ZNF789, PTCD2, MRPS27, CROT, ZFYVE16, MSH3, THBS4, PPP1R9A, CFHR4,
NOBOX, LOC100506136, LINC01000, ZBED3-AS1, TMEM140, CYREN, CALD1, BPGM, AKR1B15, AKR1B10, CFAP69, LOC154872, HIPK2, TBC1D32, FAM169A, SPATA31A6, STRA8, TBCA, WDR91, SCAMP1, MCCC2, OCM2, PTN, STMP1, GNAI1,
FAM167A, ELAPOR2, DMTF1, POLK, HMGCR, POC5, ATP5MF-PTCD1, CPSF4, BRI3, BHLHA15, FCHO2, RASGRF2, MTX3, SPON1, PARP12, AGBL3, SHOX, FLJ40288, SLC35B4, F2RL1, ABCB1, HYAL6P, HYAL4, SLC13A4, LMOD2,
ASB15, NDUFA5, TAS2R16, GNG7, PRKAG2-AS1, TMEM229A, SPAM1, ARPC1A, GTPBP10, LINC01003, FABP5P3, BDP1, SPDYE7P, BAIAP2L1, TECPR1, SBDSP1, GJC3, OR2AE1, TRIM4, CD36, HOMER1, XRCC4, ALK, CKMT2, ARHGEF5,
SLC25A13, LRP1B, TBXAS1, KRABD3, ZNF467, SSPOP, TRRAP, POT1, FEZF1, FEZF1-AS1, ZNF786, ZNF425, ZNF398, GPR37, HTR5A-AS1, PAXIP1-DT, LHFPL2, LRRC61, ZBED10P, RARRES2, LOC728743, REPIN1, ZNF775, LINC00996, RUNDC3B,
GIMAP7, GIMAP8, WASL, GIMAP4, IQUB, GIMAP5, GIMAP1-GIMAP5, GIMAP1, GIMAP2, GIMAP6, XRCC2, HGF, HAPLN1, KLHDC10, SSMEM1, CPA2, MIR183, RNA5SP244, MIR182, TMEM209, MIR96, UBE2H, NRF1, KCP, ATP6V1F,
LOC100130705, GARIN1A, SMKR1, IRF5, OPN1SW, CCDC136, CALU, CPA1, MEST, MIR335, MESTIT1, CEP41, TSGA13, CPA5, COPG2, ZSCAN21, ZKSCAN1, ZNF3, AZGP1, AZGP1P1, MIR29A, MIR29B1, CYP3A43, CYP3A4, MIR5692C2,
KCNH2, ABCB8, ASIC3, BRAF, TMEM176B, TMEM176A, CKMT2-AS1, KLF14, SORCS2, ZNF746, ZNF212, ZNF783, ZNF777, PAXIP1-AS2, PAXIP1, TMUB1, ACTR3B, GBX1, ASB10, MIR5707, ZNF282, STAG3L3, LOC541473, NSUN5P2, DGKI,
CTAGE6, MIR3914-1, MIR3914-2, C7orf33, RNF133, RNF148, SLC13A1, MIR3907, WDR86-AS1, CRYGN, MLXIPL, TBL2, BCL7B, HTR5A, SNX2, RHEB, ACTR3C, CD180, WDR86, SMARCD3, ABCF2, CHPF2, MIR671, NCF1B, GALNT11,
GTF2IRD2P1, FASTK, ZNF366, ZC3HC1, FKBP6, FZD9, TRIM50, NSUN5, HILPDA, CPA4, GPC2, PVRIG, COPS6, MBLAC1, CASTOR3P, GAL3ST4, LAMTOR4, CNPY4, MIR4658, STAG3, TRAPPC14, TAS2R39, AOC1, CRSP8P, ST8SIA4,
NBPF22P, LOC155060, TRIM74, STAG3L1, TRIM73, CASTOR2, MIR595, GPR158, ZNF385B, INSIG1, SMO, TSPAN33, LOC407835, TNPO3, TPI1P2, MAGI2-AS2, SEMA3D, ABHD11, VPS37D, METTL27, BICDL3P, CLDN4, CLDN3, TMEM270, ZNF767P,
PDIA4, LIMK1, EIF4H, LAT2, MIR590, GTF2IRD1, ANKRD31, PIP, WNT16, TPK1, IMPDH1, RBM28, PRRT4, MGC27345, SDC1, NCF1C, NUB1, CNOT4, SHH, CNPY1, EDIL3, PMS2P5, STAG3L2, MIR583, SREK1IP1,
SPDYE3, LEP, PMS2P4, FSCN3, ARF5, PAX4, GCC1, SHISAL2B, TAF6, LRRC4, ABI3BP, CCNH, SND1-IT1, SNORD138, COX7C, AP3B1, MNX1-AS1, MNX1, TMEM60, PHTF2, AGAP3, CHRM2, STRIP2, DNAJC30, STX1A,
MIR4284, ELN, BUD23, LOC349160, AASS, NLN, ING3, AHCYL2, CPED1, ESYT2, NSUN5P1, SSBP2, CENPK, TSPAN12, PPWD1, MIR4280, GTF2IRD2B, RCC1L, TRIM23, TRAPPC13, LINC01554, GPR150, SPATA9, RFESD, GLRX,
ARSK, RHOBTB3, LOC285889, RNF32, RNF32-DT, RGS7BP, CERT1, SLC4A2, POM121C, PMS2P3, SPDYE5, PCSK1, TMEM161B-DT, LOC100133050, EN2, LOC100303749, MIR153-2, BAZ1B, PMS2P1, MIR129-1, MAGI2-AS3, MIR593, ZNF800, GIGYF1, EPO,
GNB2, POP7, EPHB4, PILRA, PILRB, MEPCE, TSC22D4, ZCWPW1, NYAP1, SPACDR, PPP1R35, MOSPD3, PCOLCE, ACTL6B, TFR2, CDK5, SRRT, UFSP1, TRIP6, SLC12A9, METTL2B, DIMT1, SERINC5, POM121, ST7-OT4,
ST7-AS1, NOM1, ARHGEF28, UBE3C, ST7-OT3, WNT2, ASZ1, HTR1A, NCAM2, DYNC1I1, RFC2, MOGAT3, CLDN15, VGF, AP1S1, FIS1, PLOD3, SERPINE1, NAT16, MIR4653, ZNHIT1, LINC00244, FLNC, LRGUK, UPK3B,
RPL13AP17, ANKRD7, MIR9-2, MIR9-2HG, NUP205, CUL1, CADPS2, YWHAG, SSC4D, ATG9B, SGTB, CAPZA2, LMBR1, LIX1, MIR592, FAM174A, FGL2, AP4M1, RGMB-AS1, RGMB, ACHE, MUC12, TRIM56, ERAP1, KIF2A,
CLIP2, GTF2IRD2, NCF1, ST7-AS2, CFTR, CTTNBP2, GAPT, PLK2, PCOLCE-AS1, LRCH4, SAP25, FBXO24, SKIC3, GTF2I, GALNTL5, CDK14, GIN1, DYNC2I1, MIR3660, ARHGEF7, MDH2, HSPB1, LNPEP, FAM81B, CCL26,
LOC100289230, CHCHD3, RIOK2, HIP1, ZP3, PMS2P9, LINC00689, KMT2C, MUC17, ERBIN, RASA1, LRRC70, SH2B2, DNAJB6, STYXL1, TMEM120A, POR, SNORA14A, MIR4651, RHBDD2, MACIR, PPIP5K2, RNF180, AGFG2, SEMA3A,
EGR2, ADO, LOC100289561, CETN3, TMEM161B, RTKN2, TYW1B, MYL10, PDE8B, ERAP2, MIR548F4, CAST, CCDC146, ADAM22, CHD1, CHEK2P2, ARMC10, B3GLCT, LINC-PINT, GSAP, MIR93, MIR106B, MIR25, MIR4285, SPDYE6,
RNY4, NUDT12, LINC00174, NRBF2, POLR3G, MBLAC2, PAM, SMIM15, CAV2, CAV1, ARRDC3-AS1, ARRDC3, ATP6V0E2, TMEM248, SBDS, ZNF862, MIR2277, CCL24, NR2F1, EZH2, NAPEPLD, RPL19P12, SND1, GOLGA6L6, GOLGA8CP,
SREK1, LOC493754, GTF2IRD1P1, RABGEF1, ASL, CRCP, GARIN1B, ESM1, TES, GZMA, GZMK, LYSMD3, MEF2C, B3GALT2, FDPSP2, ORAI2, ATP6V0E2-AS1, APTR
